Organism: Caenorhabditis elegans
Source: WormBase phenotype annotations

Genes whose perturbation gives this phenotype (11):
- spe-15 (Myosin VI cargo binding domain-containing protein;Myosin motor domain-containing protein): (allele) WB:WBVar00087776
- egg-2 (LDL receptor repeat-containing protein egg-2): (RNAi) WBPaper00026987
- spe-41 (Transient receptor ion channel domain-containing protein): (allele) WBPaper00006041
- Y41E3.464 (ncRNA): (RNAi) WBPaper00028819
- rrf-3 (RNA-directed RNA polymerase): (allele) WBPaper00044616
- plc-1 (1-phosphatidylinositol 4,5-bisphosphate phosphodiesterase epsilon-1;Phosphoinositide phospholipase C): (allele) WB:WBVar00249767
- egg-1 (LDL receptor repeat-containing protein egg-1): (RNAi) WBPaper00004886; (RNAi) WBPaper00026987
- spe-13: (allele) WB:WBVar00087800
- eri-3 (Reverse transcriptase domain-containing protein): (allele) WBPaper00044616
- fcd-2 (FANCD2): (RNAi) WBPaper00028819
- Y41E3.8 (Glycine Rich Secreted Protein): (RNAi) WBPaper00028819

Further genes annotated to more specific terms (15):
fer-14 uba-1 spe-9 fer-6 fer-1 fat-3 mib-1 rpn-10 kgb-1 spe-4 mrpl-9 fer-7 rme-2 C17D12.19 fat-2

Phenotype: fertilization defective
Any perturbation that disrupts the fusion of male and female gametes (sperm and oocyte) during sexual reproduction.
Identifier: WBPhenotype:0000983
Parent terms: is a reproductive system physiology variant
Child terms with annotated genes: fertilization defective hermaphrodite (16); fertilization defect male (2)
